positive regulation of hemoglobin biosynthetic process (GO:0046985)
Mus musculus, miEAA, GO Annotations indirect mature

microRNAs (8):
mmu-miR-10a-5p, mmu-miR-10b-5p, mmu-miR-145a-5p, mmu-miR-1a-3p, mmu-miR-3082-3p, mmu-miR-362-5p, mmu-miR-7a-5p, mmu-miR-7b-5p
